endodeoxyribonuclease activity (GO:0004520)
Caenorhabditis elegans, WormEnrichr library GO Molecular Function AutoRIF

Set type: genes linked to the term through PubMed papers that mention both

Genes (20):
ape-1, apn-1, baf-1, ced-3, cps-6, crn-1, crn-4, crn-6, crn-7, emr-1, exo-3, him-18, lem-2, lem-3, ndx-4, nth-1, nuc-1, thk-1, unc-54, wah-1
